# LARP1B

Organism: Homo sapiens
Source: miEAA, NPInter mature

microRNAs (51):
hsa-miR-200a-3p, hsa-miR-3149, hsa-miR-522-3p, hsa-miR-4274, hsa-miR-569, hsa-miR-103a-2-5p, hsa-miR-192-3p, hsa-miR-630, hsa-miR-491-3p, hsa-miR-590-3p, hsa-miR-26a-2-3p, hsa-miR-337-3p, hsa-miR-586, hsa-miR-17-3p, hsa-miR-633, hsa-miR-578, hsa-miR-26b-3p, hsa-miR-497-3p, hsa-miR-424-5p, hsa-miR-509-3p, hsa-miR-299-3p, hsa-miR-224-3p, hsa-miR-3136-5p, hsa-miR-520g-3p, hsa-miR-338-3p,
hsa-miR-16-1-3p, hsa-miR-3146, hsa-miR-1910-5p, hsa-miR-2116-3p, hsa-miR-548l, hsa-miR-448, hsa-miR-675-3p, hsa-miR-200b-3p, hsa-miR-503-3p, hsa-miR-153-3p, hsa-miR-26a-1-3p, hsa-miR-876-3p, hsa-miR-15b-5p, hsa-miR-657, hsa-miR-374a-3p, hsa-miR-126-3p, hsa-miR-142-3p, hsa-miR-648, hsa-miR-215-5p, hsa-miR-374b-3p, hsa-miR-181a-2-3p, hsa-miR-1183, hsa-miR-4302, hsa-miR-509-3-5p, hsa-miR-520h,
hsa-miR-195-3p
